globus pallidus, external segment, right
Homo sapiens, Harmonizome dataset Allen Brain Atlas Adult Human Brain Tissue Gene Expression Profiles

Set type: tissue
Association: gene-tissue associations by differential expression of gene across tissues
Measurement: gene expression by microarray

High expression (1642):
ACBD7, RPL39, SYTL4, PSME3IP1, RPS13, FCHSD2, GGTA1P, SNAPIN, L3MBTL4, DMAC2L, SOX6, FTCDNL1, ACAA2, CNTFR, ANGPTL4, RPS26P11, GTF3C6, ALDH6A1, TLCD5, TST, DECR1, RIDA, LOC644563, MMACHC, SDHC,
RPLP1, SDS, KLRC1, CALD1, RPS29, CCT6B, CD82, RHOBTB3, RPL36A, TNFAIP6, TTC23, OPALIN, RPS17, MIR9-1HG, MIF4GD, RPS27, KAT2B, HIF3A, TRAF1, HIP1R, RPL30, ARHGAP1, CDH20, MITD1, WASHC5,
ALDH1L1, CENPB, MYOT, SAP30, SMC4, SUCLG2, GCLC, CLN5, ALDH4A1, TMEM9B, KLF15, PRKCQ-AS1, HILPDA, UXT, CDK6, GPR37L1, TYMSOS, TLR4, SEC11A, H2AC6, SDCCAG8, CPQ, POLR2G, KRCC1, ADI1,
WDR45B, SH3GLB1, TWF1, GCSH, RPS12, LRRCC1, RILPL1, ALAD, KNOP1, KIF16B, LEPROT, NUDCD2, NSRP1, TP53BP2, AMER2, ABCA1, TEX261, OGFOD3, ACAA1, TJP1, MYO10, HEPACAM, ASPA, SOX9-AS1, SNRPG,
MIS12, TSEN15, RAP1A, MAPKAPK3, KLHL27, HPR, HADHA, SQOR, NDRG2, ITPKB, NCAM1, LINC00320, GALNT10, LOH12CR2, MPL, CLN8, WBP1, TMEM219, ZBED3, TDP1, PLPPR1, PLXNB1, PTP4A2, GOLGA7, CMTM5,
GDF1, BRD7P3, ATP1A1-AS1, ANP32B, ZNF652, TSC22D4, TRIP6, RPS25, KLRC2, RPL22L1, TYMS, CCP110, DHODH, CERCAM, SSPN, LPAR1, TMPRSS5, GINS3, RNF141, MYO6, FOLH1B, NFYB, P2RX7, GGACT, SLC35E3,
JAM2, SLC6A9, RNASEH2B, LOC344593, SNHG32, MYLIP, PIN4P1, PLIN2, NFKBIB, DPYSL2, ATG4C, S100A13, SCAMP1-AS1, RCBTB1, MCM7, CTNNA3, RAPGEF3, AIF1L, ASPRV1, RNF214, PCBP1-AS1, RHNO1, CYP4V2, TMT1A, TAPT1-AS1,
MAGT1, TAF8, SNHG5, YBEY, MAP4K4, AZGP1, PAICS, SNX22, RHBDL2, LAMP2, KIF1C, LOC145783, MID1IP1, HAUS6, TRAPPC6A, RPS20, GDE1, SEPTIN7, BRCA1, TFEB, PGLS, RPS19, SYCE3, ZCCHC24, RPSAP52,
PDE6B, PLEKHG3, GASK1A, CPS1, ACSS1, CLIP4, CTNS, RAB5C, ARRDC2, SUMF2, MRPS28, ADIPOR2, PLPP3, TGFB3, LAYN, SCRG1, LINC03122, PUF60, IGSF11, TBC1D2, KIF13B, PHLPP1, RPL37A, PIK3C3, SLCO1A2,
RPL23A, CYREN, AIMP1, ERBIN, TRIM41, KICS2, DHTKD1, CHCHD7, BRD7, ANKRD44, ANP32BP1, TRIM59, CDK19, BEST1, MYO9B, FXYD4, INPP1, CREB5, ALG5, SHC4, SOX10, EMC2, TBC1D9B, RHBDD1, SLC35D2,
UBA7, FAM149B1, SMOX, NDRG1, GPRC5B, WDFY3-AS2, KRT8P45, AMPD3, PHLDB1, IST1, TTYH2, ZNF234, GUSBP3, POC1B, CDH26, ZNF24, ITGAE, PTPRZ1, AGMO, MINDY1, COLGALT2, SHE, LARP6, SLC2A4, LAP3,
ATG3, RNF125, C1orf122, MRRF, PHGDH, CNP, ZZZ3, HVCN1, NAIP, TRAF3IP2-AS1, NMNAT1, SH3GL3, UBE2E1, C1orf54, SUN2, CEP104, GINM1, IL17RB, ICAM3, CSRP1, CD22, TP53TG5, FOLH1, LAMA2, DOCK1,
VRK2, CBR1, MKLN1, RNF114, RPL29P2, ALDH7A1, OIP5, AGPAT4, FNIP1, EFCAB14, TMEM218, ADA, SREBF1, MVP, IZUMO4, COL9A3, LOC441601, POGK, NCBP3, SNORD81, DAPK2, RPS28, KRT10-AS1, MXI1, FRS2,
SNX6, C9orf85, TJAP1, PPP2R3A, PLIN1, NEK3, LIPA, FCGR3A, ZNF326, NFASC, CYP20A1, NEMP2, ZFYVE16, NUDT1, RFC1, TRIP4, DERA, MSANTD4, EVI5, MAL, SPECC1, ERBB3, MRPS18B, COL16A1, ARHGAP23,
RGCC, RRP8, KATNIP, LTBP1, PTGDS, LINC01554, PXK, CIAO2A, SLC25A35, SFR1, FLJ44635, EIF5B, ZBED11, APOM, FRMD5, APOE, TPT1P4, RDX, PTMA, ANKRD13A, LOC645195, SEC14L2, CINP, CHMP4A, TMBIM1,
NXT2, DNAJC3, GCFC2, C1QTNF6, RPL37, PIR, TMC8, SFT2D1, RAB32, PKD2, LOC100131170, TTC7A, GNA12, GPAM, TCEA1, CFAP418, RHOU, LTO1, ATRAID, KCNH8, BMI1, HMGB2, MOCS1, IKZF2, RPL28,
UBIAD1, AAMDC, SMIM7, ABHD17B, PPFIBP2, HCK, FNTA, PARP4, KIF6, LHPP, ITGB2, RBPJ, SALL1, LDLRAD4, CALCOCO2, VPS26C, WDFY2, SEPTIN4, EEF1B2, SPPL2A, MRPS14, MRO, EIF1P3, CYTH1, NFE2L2,
AQP6, PRDX4, CBFB, EFCAB11, KDR, NUP133, AKAP17A, SLC44A1, RAPGEF5, IFI16, PAIP2B, SH3TC2, GALNT6, WNK1, TCFL5, ISG20, ACADS, POPDC1, LOC441454, PGPEP1, PTGR2, CDH19, SZRD1, PSG11, RNH1,
TPP1, PAAF1, AHSA2P, SDC3, DPY19L4, PLGRKT, DTD2, CPM, TCL1B, FTL, PTK2, PIK3C2B, ARLN, CDK5RAP2, SPAG9, OLIG2, CDH1, VAMP3, LOC647030, PLEKHB1, AGBL5, VEZF1, POLK, LACTB2, GAB1,
YES1, PON2, ZNF664, PNPT1, SMIM15, ADSS1, AKAP19, HSD17B8, CRYBG3, ZNF713, GRAMD2B, SEPTIN7P2, RPL32, POP5, SP110, KLHL24, SEMA3B, HPN, ANKRD40, BCAR3, MATN1-AS1, GLDN, FOXO4, CKLF, TWSG1,
GSPT1, COL9A2, IFIT2, LOC100287590, LOC642441, PREX1, PHF21B, KATNAL2, TMEM220, PLAAT3, FAHD2A, RBP7, UFL1, HDAC11, NOTCH1, RETSAT, BTBD8, PDE8A, PTPN13, GREM1, GOLGA1, STOM, SH3PXD2A, MTFR1, DEPDC7,
YIF1A, PDK4, ZNF619, USP40, MT1A, ETFB, FIRRE, NINJ2, RPSAP15, TMEM235, AKR7A2, PRR5L, OMG, MYO1D, PHF10, LOC440181, ACAT1, CYBRD1, FBXW11, KLHL5, PLIN5, ADHFE1, SDE2, SEPTIN2, PAF1,
PDE1C, HEG1, HPS5, SERINC5, C1orf56, PIP4K2A, NKAIN2, KIAA1328, ZNF480, PSKH1, PCCB, NASP, FKBP10, SERTAD2, GAB2, PTTG1, TOMM7, VAMP5, IFITM2, FAM53B, BBX, SNX9, LINC00174, DIP2A, LINC00977,
EFHD1, PHACTR3, HIP1, MEGF10, KLRC3, XPNPEP3, STYXL1, TMEM229A, COPZ2, KIAA1755, TP53TG1, MBOAT2, GOLGA5, ANKIB1, RAB9BP1, SHTN1, PTTG2, SLF2, CHST6, DICER1-AS1, CRYL1, REST, ACAD11, SMA4, DUSP22,
DMRT2, AKR7L, RPLP2, MAP4K5, BBOX1, SLC7A10, PSME4, FEZ1, TMEM98, PSRC1, CRTAP, LMTK1, DNM2, TMTC2, C19orf18, MSH6, HSD17B3, PLN, STX16, HSDL2, SLC39A11, GARIN1A, CX3CR1, ALDH9A1, C21orf91,
IKZF5, RPSAP9, GNAI2, AHCYL2, BBIP1, RRN3P2, SHB, TAX1BP3, ANXA4, GABPB2, QKI, DHFR2, RPL23AP82, TALDO1, DENND11, MPST, ERLIN2, MTF1, GUSBP2, RO60, CMC4, TULP4, BKGD, GALC, CCDC159,
KIF19, ZBTB37, SSH2, HARBI1, PIGF, NENF, KIF5B, PTTG3P, OXNAD1, CTR9, ERMARD, LRIG3, FAM107B, ZCRB1, VWA1, MSI2, TAF13, MTMR9LP, TXNIP, WASF2, RPS14, RNF213, DAG1, RPS27L, PHF21A,
GRHPR, PMP22, SF3B6, ATOH8, TIPARP, PRTFDC1, SOCS6, MGME1, PLA2G4C, SMARCC1, CD9, MGC16275, RBM43, SPACDR, FAXDC2, FAM228B, TRMO, RPS9, SLC13A3, CDC73, ANKHD1-EIF4EBP3, RAB31, ASRGL1, UBA52, POLR2I,
LACC1, GM2A, PCOTH, SERTAD4-AS1, IFT88, LAPTM5, CD68, BPNT1, MKRN3, SGK3, KLHL4, OTUD7B, VWF, CCDC9B, TP53INP2, MTMR10, UVRAG, RPL21P44, CTDSP1, CCL19, NMI, CIB1, GSTZ1, CUEDC1, SNX29P2,
TMEM87A, GTF2F2, CYB5R2, ZNF649, TRIM45, METTL16, MLC1, SLC35A2, SOX2, GUSBP11, CD302, GCDH, HEATR5A, ADGRE2, MAP7, CRB2, SCD5, BRD3, SAR1B, PLCD1, FRMD4B, WWP2, SLC24A1, TMEM165, CCR1,
TTLL7, PLEKHH1, HADHB, IL6R, ZKSCAN1, BCL2L12, TM2D1, PDGFRB, SPG11, FANCB, DYNLT1, SAMSN1, IMPA2, COL4A5, MAN2B1, CMC2, FERMT2, TMC6, ACTMAP, INTS14, YBX1, SPATA6, SECISBP2L, RBP1, FKBP15,
PAOX, POMT2, BOK, XRCC4, ZNF135, ITGAV, TMEM116, DNAJB2, CNTN2, RPSA, KLHL32, FNBP1, LOC442293, COMT, RTKN, PLPP2, EEIG1, BCL2, QRSL1, EIF2D, RHOB, IRAK4, USP54, ZNF93, DISC1,
LOC646999, MSRB3, C18orf54, SH3D19, CPPED1, CYB561D2, HAT1, ABCA2, BDNF-AS, SDC4, RPL31, CTSL, PTDSS2, CEP97, SLC14A1, CHST3, MIR99AHG, RPL21, FLJ16124, RNASE1, MGC72080, LDB3, BTBD16, SYNE3, PRR18,
PHF8, LLGL1, CDKL3, CUTC, ZNF260, EGFR, GPM6B, GSDMD, TMEM140, ANAPC5, FBXO36, LOC283861, CYBC1, S100A16, VASH1, MAN2A1, DHRS9, TAPT1, RHOA, DIMT1, DOCK5, ERCC4, CDC14B, HS1BP3, BNIP2,
FXYD1, TGFA, ZNF107, SLC6A19, KLRC4, GANC, APBB1IP, MEGF9, NCKAP5, PDE4B, DBNDD2, EFS, DIS3L, LAT2, FGFR2, DYNC1I2, CDK11B, RPS10, TMEM123, GIMAP1, REEP3, PRKD3, TRAF3IP2, CENPQ, SASH1,
WIPF1, ELF4, ESF1, TCEANC2, ZDHHC9, AGPAT3, THADA, PPP1R14B, CILK1, MESD, ENPP4, MDM4, SLC22A15, NADSYN1, RIN2, DIPK1C, EFEMP1, FMO4, SSR3, USP16, NPC1, HEPH, CA2, PLAAT4, FAM181B,
ECI2, PGGT1B, SULT1C4, DDX18, ADAMTSL3, E2F6, FGFR3, RGMA, TYW5, SNX18, EVI2A, NDUFAF8, MOG, LZIC, C2orf76, SETD9, TRIM56, CPT2, RNF130, MCM9, PNMT, GJA1, CXorf38, DYNC1I2P1, CHMP2A,
AMOTL2, POLR3GL, SGPL1, CASTOR3P, LAMB2, MYRF, FIS1, MTSS2, GPSM2, ZNF565, LOC728533, MILR1, LOC100130691, LOC100131294, KIF13A, ETFA, RPS10P7, CCDC121, DHRSX, GLUL, PRDX1, ZHX2, BACE1, TRIL, CYP27A1,
TMC7, NOTCH2NLA, KIAA0930, DRC8, ARHGAP42, CYTH4, MFAP3L, NECAP2, TRIM22, GIMAP8, LRP6, HCLS1, YAP1, NEU4, SOX2-OT, PAPSS2, CCDC90B, GNAI3, LOC100131564, ZEB2, DLST, ZNF766, TTF2, AQP4, FLJ43681,
NRL, RPL29, ALG8, TYW1B, GPC2, BDH2, TNIK, RPL23AP7, PHF5A, SHISA4, TNFSF10, ADGRE5, CD163, ALYREF, AOAH, ST3GAL4, MRPS16, SLC31A2, LOC100270746, ARHGEF10, ABCA8, MYO1F, LOC646050, PRRG1, LRP10,
ST13P4, SCAMP4, OR7E5P, PPP2R5A, TTC32, CNDP2, IFT80, ELOVL1, SAMD9L, RASSF4, RPL35, RFTN2, SAP18, ZSCAN2, SNX5, NRBP2, CLNS1A, FCHO1, LRATD2, PLEKHA4, ZNF438, ITGA2, SIGLEC10, FBXO7, PPP6C,
USHBP1, FBXL7, WASHC3, ELMOD3, HOOK3, SPART, DNM1P46, RPS27A, NKAP, GALNT4, PCLAF, NBR1, PLOD2, PLEKHO2, SNAP23, DPH5, ERAP1, MED11, SPSB1, HSCB, HSPA2, HBG1, SNX29, CD84, THBS2,
GATAD1, RNF13, PTPN11, HAVCR2, ARHGAP31, RCBTB2, AATF, HOMEZ, ABL1, IWS1, AHCYL1, ETFDH, C12orf76, EP400P1, HMGN2P46, POU2AF3, CTNNA1, MAPRE1, CAPN3, GJB1, MYO18A, GPR37, PIGT, CADM4, NCAPD2,
LAMP1, HHATL, TMEM256, KEAP1, FBN1, LILRB1, CLIC4, LYPLAL1, SYNGR2, PKD1L2, FGFBP2, IDH2, CFL2, FYCO1, VCF2, MPDZ, BIN2, FRYL, SLC9B1P1, TMEM38B, FBXW4, IFITM1, PTPN21, KANK1, BATF2,
BARD1, CYP7B1, EPB41L2, TRAK2, PHF6, SPOPL, BATF, PTAFR, TGDS, AASS, LRRC1, MDN1, SPON1, INF2, IFI44L, CCDC77, TCF12, ECHDC1, TENT2, TTLL4, GAL3ST1, COBL, CD53, PPARA, CCDC150,
CTTNBP2, TESK2, RPL27, CWC27, CCND1, FLNA, PHB1, PPIB, TMX1, PIGO, HINT3, RPL19, RPS18, SERPINB1, BCAN, TET2, TYW1, LMNA, TRAM1L1, ENTPD1, SAMD13, GLIPR2, RTP4, RTRAF, DSE,
FUT8, CTSO, SPOCK3, TLX2, GAMT, ITGB8, TRPM6, INSYN2B, SETD7, RAB13, ZNF708, LIX1L, PACC1, GXYLT2, ATPAF2, DDO, ZFP36L2, ANP32CP, AIDA, ARHGAP21, FAH, AK2, CASC3, SGCB, TTYH1,
EOLA2-DT, DOCK8, FAU, EFEMP2, MNDA, SNRPB2, JAM3, NAPSB, SEC22C, LIX1, PSMB9, RBPJP6, CAT, RAD51B, QDPR, RGS18, SEC13, SYNCRIP, POU2AF1, IGFBP7, SELENOF, PEX11A, NEURL2, PACSIN3, POLR2M,
TOR1AIP1, MRAP, DYNC1LI2, PPP2R1B, SLC2A5, BAGE4, RASGRP3, GASK1B, FIRRM, EFNA1, TNS2, IGSF6, SIRT2, UTP20, S100A1, SELENOS, MAP3K11, KIF27, ZNF572, MTURN, PPCS, FAM3A, FTHL17, TMEM179B, EBF4,
PACS2, RNASET2, LOC729973, SERPINB6, APOD, RAB7B, SYK, OLIG1, PLA2G5, ODR4, CCDC174, ANO4, BAZ2B, CHCHD5, NHLRC3, HK2, IL17D, TP53, COX20, ARHGAP11B, TLR1, PHPT1, CNPY2, H2AX, SET,
ARHGAP17, SCAMP2, DEPTOR, ACTN4, PEX2, PSAT1, SNRPE, APOBEC3G, JPX, EPN2, PSD2, HHIP, ABHD15, C5, ERICH4, FKRP, HADH, WWC3, MTUS1, PLAT, HMGN2P15, RASSF2, GPIHBP1, SLCO2B1, ERAP2,
KCNN3, SLC9A9, RNASEH2C, NSMCE4A, LRRC8D, GTPBP8, TMSB4X, SLC44A2, TMEM258, LILRB4, ARHGAP22, C1orf50, CYP2J2, ACTL6A, LOC339803, MYOF, PRKX, GATM, CAPN13, NFYA, PADI2, AEBP1, TRMT13, ACP5, CPS1-IT1,
CPED1, ANXA2R, RAB9A, GAS5, C3, HTATSF1, NXPE3, CEP85, MYBPC1, AP3B1, SLC38A12, SEMA4D, LOC649330, PARP9, TMEM63A, GBP3, MYO1E, STAG3, RNASE6, DYNLRB2, SPTLC2, DHRS1, NEK9, SELENOP, TMEM134,
PPDPF, STMP1, AKR7A3, JAKMIP3, SAMD8, RAP2C, ZNF621, LOC729915, AKNA, ZNF471, SILC1, KDM6A, GPR62, GLTP, PLD4, STX2, TMSB4Y, CARF, TJP2, NUP43, HMOX1, SLC9B1, SLC25A5-AS1, SMURF1, CLCC1,
APOC2, PSMB8, CHST14, WSB1, SYPL1, MOSPD2, LIMCH1, MYLK, GPR34, ADRB2, RXYLT1, POLR2J, NBR2, DAD1, SP2, HERC5, DERL2, ATP11A, STX4, LRP4, SGMS1, GPR137B, FCGR1BP, IL1RAPL1, LOC100287430,
PTBP1, ALKBH2, DBR1, LSM8, SLAIN1, BAMBI, NQO1, CKS1BP6, PIEZO2, PTPN1, ARMH3, MT1M, CSTF2T, CEP350, DENND5A, CD109, MOBP, CD38, MOB3B, SLC12A2, DAAM2, PRPF38A, ITCH, TAGLN, RFFL,
S1PR5, GIMAP4, GUSBP1, KLF3, CCDC47, PRODH, SEC14L5, KMT2C, DOHH, SUSD3, ENOSF1, AIF1, BAG1, ARHGDIB, C10orf90, FRK, EPCIP-AS1, SRPX, PAWR, CDC42EP1, SUMF1, IFNA4, SHPK, CLMN, BCAS1,
LBR, FBF1, ERLN, VPS13C, FCF1, NID2, UVSSA, TMEM14B, SLC35F6, METTL8, TRAPPC10, CCDC25, ZSCAN29, NPL, PPP2R2A, ADARB2, TMEM144, ITIH5, CACNA2D4, MCEE, CLDN15, ALOX5AP, BLID, TK1, FAM114A1,
CHRNB1, C1GALT1, RPL26, TCP11L2, HCFC2, ZDHHC4, FA2H, FGF1, ABCG1, HNRNPC, SNRPEP4, FGD4, CFHR3, RCC1L, NSUN3, COX15, C16orf95, NUP37, ZNF691, PRRX1, MPLKIP, SAV1, WDR20, FTH1P20, C14orf93,
RIBC1, TRAF4, ZNF701, TMEM31, SGK2, CARNS1, CCSER2, SLC48A1, RRBP1, SNTA1, FLT3LG, GNRHR2, KRABD2, CHD1L, ITGA6, DNAJC15, ACOX2, DNAI1, SEPSECS, ZFP62, STK3, CCZ1B, MAN2A2, FGF10, RAB29,
RIOX2, HSD11B1, ACYP2, CARD8, CD27-AS1, P2RY13, SNX19, OARD1, PAQR6, RP2, ROM1, NUDT16, ITGB4, PATZ1, DYNLL2, DRC10, PLP1, CFH, GTF2I, WDFY4, SCYL3, ATP1A2, CCDC17, KIAA1958, CPSF2,
RBBP9, TBX15, MACF1, QTRT2, CDC14C, HMG20B, PARP14, BAZ1A, CA5B, MLKL, MPC1, TPPP, ADD3, SBSN, CCDC88C, DBF4B, PRKCQ, CNN3, IQCK, SLC49A4, TATDN1, DST, SELENBP1, LOC646890, LRMDA,
EEF1AKMT1, APOBEC3F, GCA, TMEM50A, APIP, PPP1R1B, TRAF3IP3, TMBIM6, SHROOM4, AGPAT4-IT1, TIMMDC1, WWC2, PSEN1, KCTD3, ASCC1, GBP1, ECSCR, FAM124A, DNMT3A, SIGLEC11, SGK1, PCSK6, SASH3, NLGN3, HLA-F-AS1,
SNORD14E, ZC3H13, PFDN5, OSMR, ERMN, STON2, TEDAR, OSBPL11, EIF1, ATL3, OAS3, CAPG, SLC41A1, SNTB1, GART, KCTD11, GJB6, STAM2, IFIT3, NPC2, PSME1, KCNE5, PDCL3P4, PSMA2, MRPL48,
SLITRK2, DCTN6, LOC100129034, GPR108, ENPP6, SCARB2, RPS23, CERS1, ITGB5, SPATA1, PHKA1, SLC12A4, DRAM1, LOC729859, ANGEL1, CETP, ERI2, OFD1, GOLIM4, ABHD1, TRMT5, CCDC167, MAX, HUS1, PTRHD1,
PRAM1, IL18, FAN1, YIPF6, DIPK2B, C1orf198, SHKBP1, TBC1D12, SLTM, TMEM35B, POLR2J4, AFMID, EIF3G, ATP13A4, BCL2L11, RPS2P32, ACY1
